Gene list: GOMF_HISTONE_H3K9_TRIMETHYLTRANSFERASE_ACTIVITY
Species: Mus musculus
Database: MSigDB 2026.2.Mm, GO molecular function
Description: histone H3K9 trimethyltransferase activity
Exact source: GO:0140949

Members (6):
- Ehmt1 (euchromatic histone methyltransferase 1)
- Prdm2 (PR domain containing 2, with ZNF domain)
- Prdm9 (PR domain containing 9)
- Setdb1 (SET domain, bifurcated 1)
- Suv39h1 (suppressor of variegation 3-9 1)
- Suv39h2 (suppressor of variegation 3-9 2)
